GO term: nuclear-transcribed mRNA catabolic process, nonsense-mediated decay
Species: Dictyostelium discoideum
Database: Gene Ontology annotations
Description: The nonsense-mediated decay pathway for nuclear-transcribed mRNAs degrades mRNAs in which an amino-acid codon has changed to a nonsense codon; this prevents the translation of such mRNAs into truncated, and potentially harmful, proteins.
Identifier: GO:0000184
Synonyms: mRNA breakdown, nonsense-mediated decay; mRNA catabolic process, nonsense-mediated; mRNA catabolism, nonsense-mediated; mRNA degradation, nonsense-mediated decay; nonsense-mediated mRNA decay; nuclear mRNA catabolic process, nonsense-mediated decay
Parent terms: is a nuclear-transcribed mRNA catabolic process
Child terms with annotated genes: nuclear-transcribed mRNA catabolic process, 3'-5' exonucleolytic nonsense-mediated decay (1)
Aspect: biological process
Evidence codes: IBA biological aspect of ancestor; IEA electronic annotation; ISS sequence or structural similarity

Genes annotated directly (3):
- ncbp1 (initiation factor eIF-4 gamma middle domain-containing protein): involved in, IBA
- magoh (mago nashi protein): involved in, IBA
- upf1 (regulator of nonsense transcripts 1): acts upstream of or within, ISS | involved in, IEA; IBA

Genes annotated directly: involved in, IEA; IBA (4):
DDB_G0272470, DDB_G0281623, DDB_G0292240, DDB_G0283447

Genes annotated directly: involved in, IEA (4):
- dcp2 (mRNA-decapping enzyme 2)
- DDB_G0273137 (hypothetical protein)
- DDB_G0273617 (hypothetical protein)
- smg1 (PIKK family protein kinase)

Further genes annotated to more specific terms (1):
DDB_G0277211
